# glomerulonephritis, iga; iga glomerulonephritides; recurrence

Organism: Homo sapiens
Source: Harmonizome dataset GAD Gene-Disease Associations
Set type: disease
Association: gene-disease associations curated from genetic association studies
Measurement: genetic association by data aggregation from genome-wide association and other genetic association studies

disease cluster belonging to disease group renal (Genetic Association Database)

Genes (8):
AGT ACE IL10 TNF IFNG AGTR1 TGFB1 IL6
